Gene set: TSPAN2
Species: Homo sapiens
Database: Enrichr library BioPlex 2017
Set type: proteins that physically interact with the named protein or belong to its complex
Resource: http://bioplex.hms.harvard.edu/

Genes (17):
- SNX13 (sorting nexin 13)
- LPCAT3 (lysophosphatidylcholine acyltransferase 3)
- TSPAN3 (tetraspanin 3)
- LGALS3 (galectin 3)
- PTGFRN (prostaglandin F2 receptor inhibitor)
- REEP6 (receptor accessory protein 6)
- SNX14 (sorting nexin 14)
- ARF6 (ARF GTPase 6)
- CD63 (CD63 molecule)
- FAM241A (family with sequence similarity 241 member A)
- ZDHHC6 (zDHHC palmitoyltransferase 6)
- DAGLB (diacylglycerol lipase beta)
- HSDL1 (hydroxysteroid dehydrogenase like 1)
- LCLAT1 (lysocardiolipin acyltransferase 1)
- TSPAN15 (tetraspanin 15)
- ARL6IP5 (ARF like GTPase 6 interacting protein 5)
- MTCH1 (mitochondrial carrier 1)
